# MM426

Organism: Homo sapiens
Source: Enrichr library DepMap CRISPR GeneDependency CellLines 2023
Set type: genes whose CRISPR knockout reduces the fitness of a cancer cell line
Resource: https://depmap.org/

Genes (505):
AARS2 ABHD15 ACACA ACTR5 ADAT2 ADNP ADRM1 AHCYL1 AIFM1 AKIRIN1 ANKRD49 ANKRD52 AP1G2 APH1A AQP7 ARMC10 ARMC5 ASH2L ATF7IP ATP1B3 ATP23 ATP5MC1 ATP5ME ATP5MG ATP5PF
ATP7A ATRX ATXN7L3 AVEN B3GNT9 BARD1 BBLN BCDIN3D BCL9 BMF BNIP3 BOLA3 BRAF BRCA1 BRCA2 BRD2 BRPF1 BTAF1 C17orf58 C18ORF21 C1QTNF4 C2orf68 C3orf38 CARM1 CARS2
CASC3 CBFB CBLL1 CCDC12 CCDC137 CCDC184 CCDC22 CCDC6 CCDC71L CCDC74A CCDC88B CCDC93 CCND3 CCS CDK6 CDS2 CEP135 CEP57 CEP85 CFAP410 CFDP1 CHCHD3 CHTF18 CHTF8 CIRSR
CIT CITED4 CKAP2L CLPB CNOT2 CNOT9 COA3 COA5 COA6 COA7 COASY COG7 COMMD8 COPS9 COX11 COX5B COX6B1 COX6C COXFA4 CRTC2 CSH2 CTAGE9 CTDNEP1 CTDSP2 CTNNA1
CYB5B CYC1 CYP27B1 CYS1 DDN DEPDC1 DIABLO DICER1 DIDO1 DIS3L DNAJA1 DOLK DPM3 DPY30 DRAP1 DROSHA DSCC1 E2F3 EED EEF1AKMT3 EGLN1 EHMT2 EIF4E3 ELAVL1 ELL3
ELMOD3 ELOA EMC1 EMC2 EMC4 EMC6 EP300 ERCC6L EXOC2 FAAP100 FAAP24 FAF2 FAHD2A FAM219A FANCM FAR2 FASN FASTKD5 FBXO11 FBXO22 FERMT2 FIS1 FOSL1 FOXO3B FSCN2
FUS GALK1 GGTLC1 GJA3 GLRX3 GLRX5 GNA13 GOLGA6B GOLGA6D GPR142 GPR45 GPX8 H2BC26 H4C7 HAPLN2 HARS2 HAX1 HBS1L HEATR3 HEMK2 HNRNPA2B1 HNRNPR HSD17B10 HSF1 HSP90AB1
HSPA14 HTRA2 HUS1 ICE2 IDH3A IMMT INTS10 IPPK IQCF1 ISCA1 ITGAV JMJD6 JPT1 KAT6A KAT7 KATNB1 KCNK12 KCTD2 KEAP1 KHSRP KIF14 KIFBP KLF16 KLHL11 KPNA2
KRT33A LAMTOR1 LAMTOR4 LCMT1 LENG1 LGALS3BP LMBR1L LMNB1 LRIF1 LSM12 LSM14A LUC7L2 LYPD2 MAD1L1 MAEA MANF MAP2K1 MAP2K2 MAPK1 MARCHF9 MBTD1 MBTPS2 MCMBP MDM2 MEAF6
MED10 MED15 MED19 MED23 MED24 MED7 METTL1 METTL17 METTL23 MICALL1 MICOS10 MICOS13 MIMS1 MITD1 MIX23 MMGT1 MPHOSPH6 MPHOSPH8 MPV17L2 MRM2 MRPL12 MRPL13 MRPL14 MRPL15 MRPL16
MRPL17 MRPL2 MRPL24 MRPL28 MRPL3 MRPL40 MRPL44 MRPL46 MRPL48 MRPL50 MRPL54 MRPS18B MRPS25 MRPS27 MRPS30 MRPS31 MRPS35 MRPS9 MSL1 MT2A MTFMT MTRF1L MYBPHL MYSM1 MZT2A
NAA35 NAA38 NAF1 NBN NCOA4 NDUFA1 NDUFA13 NDUFA2 NDUFA6 NDUFA8 NDUFAF7 NDUFB11 NDUFB4 NDUFB6 NDUFB8 NDUFC1 NDUFS1 NDUFS2 NDUFV1 NFATC2IP NFRKB NFYA NIPBL NISCH NKAPD1
NME2 NOA1 NPB NUTM2A OCIAD1 OPA3 OR4C46 OR4N2 PAGR1 PALB2 PARL PARS2 PCNT PDCD5 PDCD6IP PDCL PDE12 PDS5A PDSS1 PFKFB4 PGBDF PIK3R4 PKN2 PMVK POGZ
POLE3 POLE4 POLR1G POLR2M POLR3D POM121 PPA2 PPIH PPIP5K1 PPM1D PPM1G PPP2R2A PRCC PRDM10 PRKCD PRKRIP1 PROCA1 PSME3 PSMG1 PSTK PTK2 PTP4A1 PVRIG PXN PYURF
QRSL1 RAB7A RABL2A RAD51B RANBP1 RAPGEF1 RARS2 RBM10 RBM12B RBM15 RBM23 RBM5 RBSN RCC1L RDM1 REV3L RHOA RMI2 RMND1 RMND5A RNF168 RNF181 RNF207 RPL41 RPRD2
RRAGA RSAD1 RTRAF RUNX2 RUNX3 SCYL1 SEC62 SEPHS2 SETD1B SETD2 SETDB1 SHLD2 SINHCAF SIRT7 SKIC3 SLC25A1 SLC25A28 SLC25A38 SLC25A5 SLC30A9 SLC35A2 SLC35D1 SLC38A2 SLC39A10 SLC4A7
SLF2 SMARCA4 SMCHD1 SMG8 SMIM7 SOX10 SOX9 SPCS1 SPNS1 SREK1 SRRM2 SSBP3 STAG2 STK11 STRC SULT1A1 SUZ12 SVBP TADA2A TADA2B TAF13 TAF4 TAF5L TAFAZZIN TAPT1
TBX2 TCERG1 TEDC2 TEFM TFAP2A THAP5 THRAP3 TIMM8A TIPRL TLN1 TMEM147 TMEM165 TMEM216 TMEM235 TMEM242 TMEM270 TMEM70 TMSB10 TNPO1 TOR1AIP2 TOX4 TRIM61 TRIR TRIT1 TRMT10C
TRMT6 TRNAU1AP TSC22D2 TSEN34 TSLIG3B TSPAN11 TUBE1 TWF1 TXNRD1 TYRO3 UBA6 UBAP2L UBE2O UBE2Z UBR5 UCHL5 UNC50 UQCC3 UQCR10 UQCRQ USP1 USP17L13 USP18 USP38 VCF1
VCL VMA21 VOPP1 VPS16 VPS29 VPS39 VPS45 VPS53 WARS2 WDR26 WDR48 WDR73 WDTC1 WWTR1 YEATS2 YME1L1 YPEL1 YTHDF2 ZBTB7A ZC3H13 ZEB2 ZFC3H1 ZFP36L2 ZFR ZMYND8
ZNF217 ZNF236 ZNF593 ZNHIT1 ZZZ3
